Organism: Homo sapiens
Source: ChEA3 tissue library, hematopoietic
Content: genes co-expressed with the factor in samples of this tissue

Co-expressed genes (300):
RP11-401E14.3 RP11-568J23.7 HNRNPCP1 CFAP58 UBE2Q2P8 SHOC2 SEC24C VPS16 RP11-464I4.1 CTA-246H3.8 GON4L LILRA2 CMTM8 NUP58 ZNF621 SH2D4B AL021546.6 CSGALNACT1 AC009963.3 MTFR1L RP11-245G13.1 RP11-583F2.1 GPR3 MAPK6 LDC1P
BDH2 RP11-397E7.1 RPL6P29 OTUD7A RP11-351I24.3 DR1 ARMC3 RP4-663N10.2 TAF1B RP11-404P21.8 RRP9 PNO1 RP11-193H5.7 REL MGAT4A FBXL5 NPHP3 NOL6 RP11-798G7.4 GNG10P1 RP11-995C19.2 FXR1 FXYD2 SUN1 CES2
A1BG MOSMO ACOT2 RP11-949J7.8 RP11-280O24.3 IZUMO1 BCAS4 ABCB7 PPP1R21 C2CD4A WBP1LP6 SPATA31G1 AOC1 PLEKHA5 HRAS UCHL5 SLC6A20 RP1-127B20.4 CBX5 RP11-485B17.10 RP11-451G4.2 CTD-2561J22.1 PRELID3A SCNM1 CASP4
RIMKLBP2 FAM78B CAPZA1 PTPRA USP17L7 RP4-631H13.6 ATP5PDP1 TOMM40L HRH4 YTHDF2 SULT1E1 MLPH ADAMTSL2 CTRL ADAMTS7P4 MOBP GGNBP1 PMS2P3 ODAD2 GPR22 TSTD2 GNG10 CABYRP1 ARPIN-AP3S2 PDZD7
TTBK2 ARHGEF4 RP11-263I1.1 ST8SIA3 ADRB3 GS1-309P15.4 TAS1R2 FAM133CP UBE2Q2P1 PMS2 EMC7 AGXT RP11-1252D15.1 SNRPEP3 RP11-74M13.4 ST8SIA1 CLDN4 CCDC160 DLGAP1 TRIM26 AC226150.3 CTD-2576D5.3 CTC-311G1.2 MOB1A CPA4
RORB AC112229.1 ABLIM1 PANX2 PCDHGA1 KIAA1549L RP11-383G6.4 FNBP1 RP4-738P11.4 LRRC8E KCNAB3 TTLL9 SPINK6 LACRT RP11-744O11.2 RP11-290D2.5 LDHBP1 FUT9 DRC9 LRRC3C C5AR2 AGMAT SCIN RSU1P2 DACH1
SENP6 CTC-451A6.5 RDM1 FAM30C PJA2 ANAPC13 MAPK8IP2 OR13I1P AL356585.1 AL356585.2 MAN1C1 TMEM210 METAP1 ZNF587B AL354828.2 NXPE3 VWA7 TCEANC DTWD2 CDH8 SLC19A4P MTO1 DNAJC19 RP11-694O4.1 IQANK1
OR2M3 DICER1 GRAMD2A AC009362.2 FRG2 HOMER2 LAMTOR5 RP11-164H5.1 CTD-2521M24.13 SLC7A14 RP11-354K4.1 SNTB2 TTYH1 SEPTIN6 SAA2 P2RX3 RPL7AP6 SLC39A5 EMCN CHST6 TRIM64B FRMPD1 GS1-124K5.2 RPS20P20 LDLRAD1
S1PR3 RP3-449O17.1 ALG1L1P RNF43 HILPDA MKRN9P NIM1K HSD11B1L MDH1B RP11-1018J11.1 TRIM64 RPL35P5 TMEM115 SCARF1 SFTPB FER1L4 TMEM169 C3orf70 RP11-368M16.5 LGSN TCF23 ZNF556 RPL12P33 RP11-400K9.2 RP11-553N16.1
RPL12P12 MIX23P5 SMPD4P1 FAM111A PCDHA10 DUX4L13 ETV6 AC126544.4 KLC3 AP4M1 DNAH3 RP11-58E21.1 TAB3 DMBT1L1 PNPT1P1 PIKFYVE SCN2B TNNI1 TPRG1 RP13-585F24.1 TRIM62 AP000343.1 AKR1D1 CNN1 CX3CL1
UBBP2 AC013429.5 MPLKIP LDHAL6A ATP6V0A4 RP5-961K14.2 SLITRK5 RP13-24G8.2 KSR2 ZNF221 PPP5D1P DSTNP2 ZNF157 KIAA0586 ABCD4 RPL30P11 CHORDC1 B3GALT1 STRA6 ACYP1 FOXI3 GGT6 TPTE2P2 RP1-34L19.1 KLB
RNF207 BDH2P1 TULP1 LRRN4CL LCN15 CPT1C EXOC3L4 RBM6 HSCB SHISA2 ZNF682 MRPS21P6 RP11-44F14.1 AC016712.1 RP11-229C3.4 EED B3GNT6 ABCA17P SLC51A VCPKMT ANKRD62 DGKH BEND7 TFB1M LRRTM4

Transcription factor: ZNF497 (zinc finger protein 497)
